Organism: Mus musculus
Source: MSigDB 2026.2.Mm, GO biological process

Members (10):
Eri1 Eri2 Eri3 Exosc1 Exosc10 Exosc2 Exosc3 Exosc7 Exosc8 Exosc9

Gene list: GOBP_EXONUCLEOLYTIC_TRIMMING_TO_GENERATE_MATURE_3_END_OF_5_8S_RRNA_FROM_TRICISTRONIC_RRNA_TRANSCRIPT_SSU_RRNA_5_8S_RRNA_LSU_RRNA
exonucleolytic trimming to generate mature 3'-end of 5.8S rRNA from tricistronic rRNA transcript (SSU-rRNA, 5.8S rRNA, LSU-rRNA)
Exact source: GO:0000467
